Organism: Homo sapiens
Source: Alliance of Genome Resources disease annotations
Evidence codes: IAGP association of genotype and phenotype

Associated genes (1):
- NANS (N-acetylneuraminate synthase): implicated, IAGP

Disease: spondyloepimetaphyseal dysplasia, Genevieve-type
A spondyloepimetaphyseal dysplasia that is characterized by infantile-onset severe developmental delay and skeletal dysplasia, including short stature, premature carpal ossification, platyspondyly, longitudinal metaphyseal striations, and small epiphyses and has material basis in homozygous or compound heterozygous mutation in the NANS gene on chromosome 9q22.
Identifier: DOID:0080576
Synonyms: NANS deficiency; SEMDG; SEMD, Genevieve type
Parent terms: is a autosomal recessive disease; is a spondyloepimetaphyseal dysplasia; is a intellectual disability; is a microcephaly; is a Hirsutism; is a Ataxia
